# spliceosomal tri-snRNP complex

Organism: Macaca mulatta
Source: Gene Ontology annotations
Aspect: cellular component
Evidence codes: IBA biological aspect of ancestor

A spliceosomal snRNP complex that is formed by the association of the U4/U6 (or U4atac/U6atac) snRNP with the U5 snRNP.

Genes annotated directly (3):
- SNRPD3 (small nuclear ribonucleoprotein D3 polypeptide): part of, IBA
- SNRPD1 (small nuclear ribonucleoprotein D1 polypeptide): part of, IBA
- SNRPG (small nuclear ribonucleoprotein polypeptide G): part of, IBA

Further genes annotated to more specific terms (32):
- A0A1D5R225
- A0A5F7ZYR7
- A0A5F8ABQ2
- DDX23 (DEAD-box helicase 23)
- EFTUD2 (elongation factor Tu GTP binding domain containing 2)
- LOC719351
- LSM2 (LSM2 homolog, U6 small nuclear RNA and mRNA degradation associated)
- LSM3 (LSM3 homolog, U6 small nuclear RNA and mRNA degradation associated)
- LSM4 (LSM4 homolog, U6 small nuclear RNA and mRNA degradation associated)
- LSM5 (LSM5 homolog, U6 small nuclear RNA and mRNA degradation associated)
- LSM6 (LSM6 homolog, U6 small nuclear RNA and mRNA degradation associated)
- LSM7 (LSM7 homolog, U6 small nuclear RNA and mRNA degradation associated)
- LSM8 (LSM8 homolog, U6 small nuclear RNA associated)
- PPIH (peptidylprolyl isomerase H)
- PRPF3 (pre-mRNA processing factor 3)
- PRPF31 (pre-mRNA processing factor 31)
- PRPF4 (pre-mRNA splicing tri-snRNP complex factor PRPF4)
- PRPF8 (pre-mRNA processing factor 8)
- RBM42 (RNA binding motif protein 42)
- SART1 (spliceosome associated factor 1, recruiter of U4/U6.U5 tri-snRNP)
- SNRNP200 (small nuclear ribonucleoprotein U5 subunit 200)
- SNRNP27 (small nuclear ribonucleoprotein U4/U6.U5 subunit 27)
- SNRNP40 (small nuclear ribonucleoprotein U5 subunit 40)
- SNRPB (small nuclear ribonucleoprotein polypeptides B and B1)
- SNRPD2 (small nuclear ribonucleoprotein D2 polypeptide)
- SNRPE (small nuclear ribonucleoprotein polypeptide E)
- SNRPN (small nuclear ribonucleoprotein polypeptide N)
- SNU13 (small nuclear ribonucleoprotein 13)
- TXNL4A (thioredoxin like 4A)
- TXNL4B (thioredoxin like 4B)
- USP39 (ubiquitin specific peptidase 39)
- ZMAT2 (zinc finger matrin-type 2)

Identifier: GO:0097526
Parent terms: is a spliceosomal snRNP complex
Child terms with annotated genes: U4/U6 x U5 tri-snRNP complex (34)
